NT-102
Homo sapiens, Probes & Drugs

Targets (5):
- CYP1A2 (cytochrome P450 family 1 subfamily A member 2): biochemical pActivity 5.25
- CYP2B6 (cytochrome P450 family 2 subfamily B member 6): biochemical pActivity 4.41
- CYP2C19 (cytochrome P450 family 2 subfamily C member 19): biochemical pActivity 4.79
- CYP2C8 (cytochrome P450 family 2 subfamily C member 8): biochemical pActivity 4.27
- CYP2C9 (cytochrome P450 family 2 subfamily C member 9): biochemical pActivity 4.53
